# SLC25A41

Organism: Homo sapiens
Source: Enrichr library BioPlex 2017
Set type: proteins that physically interact with the named protein or belong to its complex
Resource: http://bioplex.hms.harvard.edu/

Genes (63):
- CORO1A (coronin 1A)
- ERICH5 (glutamate rich 5)
- CEP131 (centrosomal protein 131)
- CPNE8 (copine 8)
- GNAQ (G protein subunit alpha q)
- GNG5 (G protein subunit gamma 5)
- RPRD1B (regulation of nuclear pre-mRNA domain containing 1B)
- FYN (FYN proto-oncogene, Src family tyrosine kinase)
- INPP5A (inositol polyphosphate-5-phosphatase A)
- NARS2 (asparaginyl-tRNA synthetase 2, mitochondrial)
- VPS36 (vacuolar protein sorting 36 homolog)
- SPECC1L (sperm antigen with calponin homology and coiled-coil domains 1 like)
- PAWR (pro-apoptotic WT1 regulator)
- GNG10 (G protein subunit gamma 10)
- CTH (cystathionine gamma-lyase)
- DAB2 (DAB adaptor protein 2)
- GNA13 (G protein subunit alpha 13)
- RFTN1 (raftlin, lipid raft linker 1)
- GAP43 (growth associated protein 43)
- HRAS (HRas proto-oncogene, GTPase)
- C12orf75 (chromosome 12 open reading frame 75)
- BMP2K (BMP2 inducible kinase)
- RRAS (RAS related)
- BASP1 (brain abundant membrane attached signal protein 1)
- PAG1 (phosphoprotein membrane anchor with glycosphingolipid microdomains 1)
- STAMBP (STAM binding protein)
- RALBP1 (ralA binding protein 1)
- CD2AP (CD2 associated protein)
- ARHGEF12 (Rho guanine nucleotide exchange factor 12)
- MICAL1 (microtubule associated monooxygenase, calponin and LIM domain containing 1)
- AIDA (axin interactor, dorsalization associated)
- NSUN4 (NOP2/Sun RNA methyltransferase 4)
- EPN1 (epsin 1)
- PRKCA (protein kinase C alpha)
- BTF3L4 (basic transcription factor 3 like 4)
- MVB12B (multivesicular body subunit 12B)
- PCM1 (pericentriolar material 1)
- GNG7 (G protein subunit gamma 7)
- NUDT19 (nudix hydrolase 19)
- EPHA2 (EPH receptor A2)
- GNAZ (G protein subunit alpha z)
- MVB12A (multivesicular body subunit 12A)
- FCHO2 (FCH and mu domain containing endocytic adaptor 2)
- PIBF1 (progesterone immunomodulatory binding factor 1)
- HPCAL1 (hippocalcin like 1)
- YES1 (YES proto-oncogene 1, Src family tyrosine kinase)
- FBXO46 (F-box protein 46)
- BOLA1 (bolA family member 1)
- HSPD1 (heat shock protein family D (Hsp60) member 1)
- NCS1 (neuronal calcium sensor 1)
- STXBP2 (syntaxin binding protein 2)
- TMOD2 (tropomodulin 2)
- AP2A1 (adaptor related protein complex 2 subunit alpha 1)
- VPS28 (VPS28 subunit of ESCRT-I)
- REPS1 (RALBP1 associated Eps domain containing 1)
- EPS15 (epidermal growth factor receptor pathway substrate 15)
- CSNK1G3 (casein kinase 1 gamma 3)
- STON2 (stonin 2)
- MPP7 (MAGUK p55 scaffold protein 7)
- SRC (SRC proto-oncogene, non-receptor tyrosine kinase)
- PAK1 (p21 (RAC1) activated kinase 1)
- SPECC1 (sperm antigen with calponin homology and coiled-coil domains 1)
- CTSH (cathepsin H)
